# U1 snRNP binding

Organism: Rattus norvegicus
Source: Gene Ontology annotations
Aspect: molecular function
Evidence codes: IDA direct assay

Binding to a U1 small nuclear ribonucleoprotein particle.

Genes annotated directly (11):
- Snrnp70 (small nuclear ribonucleoprotein U1 subunit 70): enables, IDA PMID:16502463
- Snrpa (small nuclear ribonucleoprotein polypeptide A): enables, IDA PMID:16502463
- Snrpb (small nuclear ribonucleoprotein polypeptides B and B1): enables, IDA PMID:8371979
- Snrpc (small nuclear ribonucleoprotein polypeptide C): enables, IDA PMID:16502463
- Snrpd1 (small nuclear ribonucleoprotein D1 polypeptide): enables, IDA PMID:16502463
- Snrpd2 (small nuclear ribonucleoprotein D2 polypeptide): enables, IDA PMID:16502463
- Snrpd3 (small nuclear ribonucleoprotein D3 polypeptide): enables, IDA PMID:16502463
- Snrpe (small nuclear ribonucleoprotein polypeptide E): enables, IDA PMID:16502463
- Snrpepl2 (small nuclear ribonucleoprotein polypeptide E like 2): enables, IDA PMID:16502463
- Snrpg (small nuclear ribonucleoprotein polypeptide G): enables, IDA PMID:16502463
- Snrpgl1 (small nuclear ribonucleoprotein polypeptide G like 1): enables, IDA PMID:16502463

Identifier: GO:1990446
Parent terms: is a snRNP binding
